Compound: Racemetirosine
Species: Homo sapiens
Database: DSigDB
Evidence: ChEMBL activity

Targets (1):
- RECQL (RecQ like helicase): Potency 11220.2 nM
